# FOXG1 (forkhead box G1)

Organism: Homo sapiens
Source: GTRD 20.06
Method: at least one ChIP-seq meta-cluster of the factor in the promoter, -1000 to +100 bp from the transcription start site

Bound genes (642):
ABCA7, ABCC5, ABCF2, AC002470.1, AC005280.1, AC008572.1, AC009133.2, AC010976.1, AC011445.2, AC012313.7, AC027644.3, AC069185.1, AC090970.2, AC091271.1, AC093512.1, AC093620.1, AC135048.3, ACAT2, ACP3, ACTB, AD000671.3, ADGRE2, AF129075.2, AFTPH, AHI1,
AHI1-DT, AHNAK, AKT1S1, AL034349.1, AL353708.1, AL513211.1, AL691403.2, ALDOA, ALS2, AMACR, AMN1, AMN1-AS1, ANKMY2, AOPEP, AP001363.2, AP5S1, AP5Z1, ARID1A, ARID2, ARID4B, ARMC2, ARMC6, ARPC4, ARPC4-TTLL3, ASH1L,
ASTN2, ATF2, ATG101, ATP1A1-AS1, ATP6V1B1-AS1, AVPI1, B3GALNT2, BBC3, BCL11A, BCL2L11, BDNF-AS, BICD1, BLTP1, BNIP1, BOD1L1, BRCA2, BRPF3, BSDC1, BTF3L4, BYSL, BZW1, BZW2, C14orf119, C17orf75, C19orf48P,
C1orf159, C1orf226, C2CD5, CA11, CALM2, CAMSAP2, CAPRIN2, CBX3, CBX5, CBX8, CCDC6, CCDC87, CCNL1, CCNT2, CCS, CCT2, CCT3, CCT8, CCZ1P1, CDC26, CDC42EP4, CDC73, CDKL3, CELSR3, CENPM,
CEP120, CEP350, CEP63, CERT1, CFAP43, CHAC1, CHCT1, CHMP7, CHORDC1, CLIP1, CLTC, CNIH1, COASY, COG6, COL17A1, COPA, COPS4, COPZ1, COQ10B, CPSF2, CPSF3, CRY1, CS, CSE1L-DT, CSRNP2,
CYB5D1, DAP3, DAXX, DCAF7, DDIAS, DDIT4, DDX17, DDX21, DDX41, DENND4A, DENND5B-AS1, DENR, DEPDC1B, DEPDC4, DET1, DHRS1, DHX16, DIAPH1, DIAPH1-AS1, DIMT1, DISP2, DLGAP1-AS6, DMXL1, DNAAF3, DNAJB12,
DNAJC2, DNMBP, DPP9, DUS4L, DUSP6, DVL2, DYNC2I1, EARS2, ECE2, ECSIT, EFCAB6, EHBP1, EHD4, EHF, EIF2B4, EIF2D, ELMOD3, EMC10, ENC1, ENO1, ENO1-AS1, ENPP3, ENSG00000139323, ENSG00000171570, ENSG00000174840,
ENSG00000187534, ENSG00000224043, ENSG00000226419, ENSG00000227540, ENSG00000228265, ENSG00000228274, ENSG00000228350, ENSG00000228737, ENSG00000232298, ENSG00000235354, ENSG00000236269, ENSG00000244879, ENSG00000249262, ENSG00000249494, ENSG00000253390, ENSG00000257303, ENSG00000257379, ENSG00000258017, ENSG00000258325, ENSG00000260101, ENSG00000260778, ENSG00000261067, ENSG00000261459, ENSG00000261717, ENSG00000268061,
ENSG00000269590, ENSG00000272081, ENSG00000273015, ENSG00000273269, ENSG00000273345, ENSG00000279140, ENSG00000279689, ENSG00000279753, ENSG00000280046, ENSG00000280367, ENSG00000280607, ENTPD4, EPCAM, ERCC5, ESYT1, EXO1, EXOSC9, EYA3, FAF2, FAHD1, FAM114A2, FAM131B-AS2, FAM76A, FASTK, FAU,
FBRS, FBXO33, FCHO2, FDFT1, FDPS, FENDRR, FIBP, FKBP14, FMNL2, FOXN2, FUZ, GABPB1, GANC, GAPDH, GARIN5A, GCHFR, GCN1, GFM2, GGA1, GGPS1, GHDC, GID8, GIT2, GLYCTK, GOLGA5,
GPALPP1, GPHRA, GPNMB, GRHL3, GRK6, GTF2A1, GTF2A1-AS1, GTF2H4, GTF2IRD1P1, H1-4, H4C1, HAGH, HECTD3, HECW2-AS1, HELLS, HIBADH, HIKESHI, HIRIP3, HNRNPA1, HNRNPA2B1, HNRNPM, HOMER1, HSD11B1L, HYAL2, IFRD1,
IL6ST, ILF2, INKA1, INO80E, INPP1, INTS2, IP6K2, IPO11, ITFG2, ITFG2-AS1, ITGB1, ITGB1-DT, ITGB1BP1, ITPRIP, KANSL1, KCNIP2-AS1, KCTD21, KIFBP, KNL1, KPNB1, KPNB1-DT, KPTN, KRI1, LARS2, LGR6,
LIMA1, LIN37, LIN7C, LINC01623, LINC02454, LINC02482, LINC02739, LMAN2, LOC100996437, LOC124904795, LOC389602, LPCAT3, LRRC1, LRRC41, LSM11, LSR, LZTR1, MACROD1, MAIP1, MAML1, MAN2C1, MAP3K11, MAPK6, MAPK6-DT, MAPKBP1,
MARCHF3, MARF1, MATR3, MAZ, MBP, MBTD1, MDH1, MDH2, MDM2, MED20, MED23, MFAP3, MGRN1, MICOS13, MINDY2, MINDY2-DT, MIR22HG, MIR3141, MIR3913-1, MIR4512, MIR4521, MIR4734, MIR5091, MIR933, MITD1,
MLKL, MLST8, MMAB, MPHOSPH9, MPLKIP, MRFAP1, MRFAP1L2, MRPL13, MRPL30, MRPL36, MRPL47, MRPL49, MRPS16, MRPS31, MTBP, MTHFS, MTRFR, MVK, NAA15, NAA38, NADK2, NARS2, NASP, NBPF25P, NCLN,
NCSTN, NDUFAF1, NDUFB1, NDUFB2, NDUFB2-AS1, NDUFB5, NDUFC1, NEK8, NFX1, NIF3L1, NOP9, NSA2, NUB1, NUDT3, NUFIP1, OASL, OAZ2, ODR4, OGA, OTUB2, OTUD7B, PAFAH2, PARP6, PCBP1, PCBP1-AS1,
PCBP2, PCDH1, PCNX3, PDCD10, PDE4D, PDF, PDP2, PHF14, PIGO, PIGO-AS1, PISD, PIWIL2, PLAC8, PLEKHA8, PLOD3, POFUT4, POGLUT1, POLG2, POLK, POLR2H, POLR2M, PPIL3, PPOX, PPP6R2, PPRC1,
PRCP, PRKCI, PRMT9, PRPF4, PRR13, PSMA5, PSMC2, PSMG4, PSPC1, RAB11A, RAB14, RAB28, RAB4B, RABGEF1, RALBP1, RALY, RANBP2, RAP1GDS1, RAPGEFL1, RBM26, RBM3, RBM47, RETSAT, REV3L, REXO4,
RIC8B, RILPL2, RIMKLB, RIMOC1, RIOX1, RN7SL181P, RNASEH2C, RNF10, RNF145, RNF216, RNPS1, RNU5A-1, RNU6-2, RNVU1-22, RNVU1-4, RPL24, RPL3, RPL36, RPL7L1P8, RPL7P30, RPS3, RSL24D1, RSPH3, RTF1, RTN4,
SAMD4B, SCARNA16, SCYL2, SDR39U1, SEC14L1, SEC31A, SECISBP2L, SEH1L, SELENOW, SEMA4B, SEPTIN7, SEPTIN7-DT, SERINC4, SERPINB1, SERPINI1, SETD1A, SFSWAP, SH3RF2, SIDT1, SIL1, SINHCAF, SLC16A13, SLC25A51, SLC28A2-AS1, SLC30A10,
SLC35F2, SLC39A10, SLC41A2, SLC4A1AP, SLC50A1, SLC9A1, SMAD6, SMARCAL1, SMIM2-AS1, SMPDL3B, SNAPC5, SNHG12, SNHG20, SNORA16A, SNORD15A, SNORD43, SNUPN, SNX17, SNX30, SNX30-DT, SOD2, SOS1, SPATS2L, SPNS1, SPRED2,
SPRY4, SPRYD4, SQSTM1, SRA1, SREBF2, SRI, SRSF4, SSBP2, STK11IP, STYXL1, SUGCT, SUGP2, SUPT7L, SYPL1, TADA3, TANK, TARS2, TBC1D17, TBC1D22B, TBC1D30, TBL1XR1, TBX3, TCEA1, TCF12, TDRKH,
TDRKH-AS1, TEDC1, TEX2, THAP2, TIGD2, TLCD1, TLN1, TM2D1, TM9SF4, TMED10, TMED2, TMED7, TMED7-TICAM2, TMEM106B, TMEM144, TMEM14A, TMEM170A, TMEM217, TMEM223, TMEM259, TMEM39A, TMEM87A, TNPO3, TOB1, TOMM22,
TPI1P2, TPR, TRAF3IP2-AS1, TRAJ7, TRAP1, TRIM32, TRMO, TRMT10C, TSACC, TSPAN1, TSPAN31, TUBA1B, TULP3, TXN2, TXNDC12, TXNDC15, TYW5, UBE2B, UBE2I, UBFD1, UBP1, UBXN2A, UQCC6, UQCRH, UROD,
USE1, USP32, USP35, UTP18, UTP25, VAMP1, VARS2, VILL, VPS4B, VTRNA1-2, WDPCP, WDR36, WDR55, WDR82, WDR83, WDR83OS, WDSUB1, WWP2, XRCC2, YARS2, YY1AP1, ZAR1L, ZBED5, ZBED5-AS1, ZBED8,
ZC3H10, ZER1, ZFC3H1, ZFYVE19, ZMYM4, ZNF12, ZNF207, ZNF280D, ZNF446, ZNF490, ZNF687, ZNF747, ZNF747-DT, ZNF770, ZNF786, ZNHIT1, ZYX
